Organism: Caenorhabditis elegans
Source: Gene Ontology annotations
Aspect: biological process
Evidence codes: IMP mutant phenotype

Genes annotated directly (1):
- ced-12 (Cell death abnormality protein 12): involved in, IMP PMID:11703939; IMP PMID:11703940; IMP PMID:15744306

GO term: cytoskeletal rearrangement involved in phagocytosis, engulfment
The assembly, arrangement, or disassembly of cytoskeletal structures that is involved in the internalization of bacteria, immune complexes and other particulate matter or of an apoptotic cell by phagocytosis.
Identifier: GO:0060097
Parent terms: is a cytoskeleton organization; part of phagocytosis, engulfment
